# ZFP57 (ZFP57 zinc finger protein)

Organism: Homo sapiens
Source: ChEA3 tissue library, lymphatic
Content: genes co-expressed with the factor in samples of this tissue

Co-expressed genes (300):
RP11-159J3.1, RPL23AP33, CCNHP1, RP11-659G9.1, GRAMD4P1, MEIKIN, TTI2, RP11-402G3.4, TDRD15, PPP1R26P2, RP11-79J24.1, RP11-447G11.1, RPL41P1, IGKV2D-26, RP11-63E16.1, RP11-746P2.3, NUTF2P8, MRPL1, KLF8P1, PNMA5, MTFP1, JAKMIP1, RP3-365I19.2, CHMP4BP1, B4GALNT1,
IGKV2-26, PPP1R2C, ENO1P1, NDUFAF7, OR7E16P, DBF4, GTF3A, SNCB, RP11-52B19.1, AC006011.4, LYPLA2P2, RP11-326I11.1, MTCO1P40, RP11-12A2.1, RP11-631M6.2, FRG1CP, TAGLN3, RP1-281H8.3, RP11-147I11.1, CTD-2587H24.4, AC009541.1, OR2W2P, SNRPA1, PGK1, ANKRD36BP2,
RP5-1132H15.2, RP11-147B8.4, KIF5A, IFI27L2, RP5-1092L12.2, CACNG7, TDG, RP11-466H18.1, SGPP1, RP11-63K6.4, GUSBP6, CCDC73, MROH9, LDHAL6DP, GRIA4, PHTF2, TAS2R14, CDC27P1, USP17L9P, RP11-114F3.2, CCNH, MRPL49P2, MTCO1P23, RIPK2, TUBB4BP3,
GAPDHP76, RP11-467L13.4, LSM3P5, BCAR1P1, CTD-2228K2.1, HNRNPCP1, RP11-400K9.2, SEPTIN10P1, AC109638.1, RPL37P1, RPS12P21, EXOSC8, TRIM60P17, RP11-136I13.1, DNAJA1P6, SYNGR4, BNIP3P4, RGCC, RANGRF, RP11-1378G18.1, KB-1683C8.1, RPS26P43, COX5BP6, RPL12P25, SLC16A1P1,
CPT1B, WNT10B, PRR14, GAPDHP23, HSD17B7P2, GPI, C10orf71, CDRT15P14, OR6C2, TPI1, SMC6, PTH2, CCL4L2, TOMM22P1, RPL36AP40, WIF1, EVI2A, ZNF138, PTGES3, LAP3P2, ALDOA, SNRPA, CTC-326K19.6, FAM209B, THOC1,
GTF2F2, NEK2P4, ALG6, TMEM167AP1, MAPK6P2, TTC32, VCPKMT, CH17-258A22.4, POC5, RHOXF1, BCAS2, STIP1, UXT, RP11-168J18.6, BTG3, ZDHHC6, ENTR1P1, DUX4L33, RP11-89B16.2, RPS26P3, RWDD4P2, LYAR, HSPH1, RPL7P30, SIRAL2,
POLE2, HMGN1P38, RP11-3M1.3, UBALD2, RP11-368M16.10, CCDC74B, C11orf98, RP11-420K10.1, CDH20, AK4P1, RP3-426I6.2, SURF2, SMCO1, DOK2, DGAT2L7P, CLEC2B, DYNLT2, CFAP144P2, ATP5MC2P3, LHX1, RP11-641D5.1, AC000077.2, COX20P1, CASP4, BUB3,
NPBWR1, RP11-361M10.3, KRT8P19, TEKTL1, NOSIP, RP11-504E21.1, RP11-554D14.1, CIMIP2B, DEDD2, MRPL21, DUS4L, GAPDHP27, RP11-437B10.1, TUBA4A, PROP1, RP11-692N5.2, NKG7, CICP8, FMO6P, PMAIP1, RANP7, RP11-454P7.1, RAP1BP2, KYAT3, TULP2,
PYROXD1, DMRTB1, RP4-597J3.1, ABCD1P2, KCNK10, MIF, FAM47DP, AC005741.2, RSPH14, MTERF3, RPL22P19, SSX5, RP11-1079K10.1, ARF4P4, RP4-583P15.14, FKBP3, SAMD10, POLR3GL, HCST, ENO1, PBX4, PSTPIP1, KRT8P10, PTTG2, SH2D2A,
MICA, RP11-154P18.2, RP11-287J9.1, RPL9P8, SNRPCP17, POLR1D, DENND2D, SAXO6, RP11-345J4.5, PAF1, SNRPFP1, ZNF195, GOLGA8IP, RPL36AP55, DDX11L2, BUD31, TBC1D3P3, CD2, RP4-609E1.2, PROS2P, SLC34A1, RHNO1, OR7E39P, EEF1AKMT2, CCL4,
RP11-419N10.5, DIMT1, USP17L11, RPL23AP24, ITGB3BP, ANP32CP, CT476828.21, CT476828.5, RP11-149F8.3, RP11-123C5.5, RP11-187C18.4, PLAAT4, GPHRB, DRD5P2, RP11-298A10.2, BLMH, SHLD3, RP11-703I16.3, GMFG, H2AC18, ZMYND8, CACYBP, RINT1, PPWD1, CLUHP5,
IL36G, PRPF39, DHX16, RNF138, NPIPA3, PIGA, MTND1P20, ZNF72BP, CTAGE11P, FAM90A24, ICAM3, CST5, EXOSC9, METTL18, CCL3, GAPDHP55, HOXB5, CTSW, ZNF727, CTD-2073O6.1, RPSAP14, PUM3, AC010086.1, DNAJC2, ALDOC
